Organism: Caenorhabditis elegans
Source: WormEnrichr library Coexpression Predicted GO Biological Process 2018
Set type: genes predicted for the term from their co-expression with genes already linked to it

Genes (124):
T09F5.1 unc-98 nekl-3 cdf-2 hgo-1 Y105C5A.24 dhs-28 haly-1 mls-1 cln-3.1 unc-42 atf-4 bas-1 sulp-8 D1005.2 egl-44 gst-42 C26C6.9 ctl-2 nhr-8 slc-36.2 gpx-5 lfe-2 pmk-3 pgph-3
ftn-2 gsnl-1 gas-1 hlh-13 ctsa-2 vha-20 vps-25 kmo-1 sfrp-1 egl-38 pat-10 twf-2 C05C8.7 nhr-69 maoc-1 W02B12.1 cal-5 gst-10 mdl-1 cln-3.3 F48F7.3 zipt-13 tmem-231 erd-2.1 B0205.4
slc-9B.2 bro-1 lin-18 nipi-4 B0310.1 F26E4.3 slc-25A29 dpyd-1 F41E7.2 F56F10.1 gpa-17 pfut-1 cka-2 asg-2 R07E3.1 asb-2 dhs-21 rhr-1 gcp-2.1 daf-22 bus-17 R06C1.4 sgn-1 F09E5.3 tmem-135
F57B9.1 sgk-1 R09F10.1 fut-8 jun-1 gta-1 mab-21 bus-18 kynu-1 let-4 prx-13 sup-9 nhx-1 qdpr-1 cbl-1 cth-2 K07E3.4 mps-2 soc-2 C55A6.7 C26B9.5 F25E2.3 ceh-31 ttm-5 srp-6
aqp-4 hpd-1 hrg-1 tap-1 pah-1 cav-2 gpa-12 nhx-3 ets-9 zipt-16 got-1.2 his-41 ZC190.4 haf-4 crn-7 grd-3 hacl-1 unc-3 gpd-2 pcp-1 dhcr-24 unc-115 nekl-2 tdo-2

Set: erythrose 4-phosphate/phosphoenolpyruvate family amino acid catabolic process (GO:1902222)
